normal protein localization to chromatin at stalled replication fork
Schizosaccharomyces pombe, PomBase single-locus phenotype annotations

A cell phenotype observed in the vegetative growth phase of the life cycle in which the localization of a protein to chromatin at stalled replication forks is normal (i.e. indistinguishable from wild type).

Identifier: FYPO:0005236
Synonyms: normal protein localisation to chromatin at stalled replication fork; normal protein localization to chromatin at stalled replication fork during vegetative growth
Parent terms: is a normal protein localization to chromatin during vegetative growth

Genes whose perturbation gives this phenotype (7):
- cdc45 (DNA replication pre-initiation complex subunit Cdc45): cdc45-3A (amino_acid_mutation, Not assayed or wild type, Western blot assay) PMID:34108240; cdc45-3D (amino_acid_mutation, Not assayed or wild type, Western blot assay) PMID:34108240
- cds1 (replication checkpoint kinase cds1): cds1delta (deletion, Western blot assay) PMID:34108240
- htb1 (histone H2B Htb1): htb1-K33R (amino_acid_mutation, Not assayed or wild type, Chromatin immunoprecipitation experiment) PMID:31262821
- mre11 (Mre11 nuclease): mre11-D65N (amino_acid_mutation, Not assayed or wild type, Chromatin immunoprecipitation experiment) PMID:29215009
- rad17 (RFC-like checkpoint protein Rad17): rad17delta (deletion, Chromatin immunoprecipitation experiment) PMID:21945095
- rad51 (RecA family recombinase RAD51): rad51-II3A (amino_acid_mutation, Not assayed or wild type, Chromatin immunoprecipitation experiment) PMID:28475874
- smc6 (Smc5-6 complex SMC P-loop ATPase subunit Smc6): smc6-X (amino_acid_mutation, Not assayed or wild type, Chromatin immunoprecipitation experiment) PMID:19158664
